RAN (Homo sapiens): relations recorded in MSigDB transcription factor motif sets

RAN has its expression controlled by MAFG; NFE2L1; NFE2L2.